Organism: Gallus gallus
Source: Gene Ontology annotations
Aspect: biological process
Evidence codes: IEA electronic annotation

Genes annotated directly (2):
- KCTD7 (potassium channel tetramerization domain containing 7): involved in, IEA
- GLS2 (glutaminase 2): involved in, IEA

GO term: intracellular glutamate homeostasis
A homeostatic process involved in the maintenance of a steady state level of glutamate within a cell.
Identifier: GO:0090461
Synonyms: cellular glutamate homeostasis; glutamate homeostasis
Parent terms: is a intracellular amino acid homeostasis
